Gene list: PMC6905557 F6
Species: Homo sapiens
Database: Enrichr library PFOCR Pathways 2023
Study: PMC6905557
Set type: genes read from a pathway figure of a published paper
Resource: https://pfocr.wikipathways.org/

Genes (10):
BUB1 CDC42 CIB3 GPN2 MCM2 MCM7 MLH3 ORC4 PKP1 RFC1
